# phosphatidylcholine biosynthetic process

Organism: Sus scrofa
Source: Gene Ontology annotations
Aspect: biological process
Evidence codes: IBA biological aspect of ancestor; IEA electronic annotation

The chemical reactions and pathways resulting in the formation of phosphatidylcholines, any of a class of glycerophospholipids in which the phosphatidyl group is esterified to the hydroxyl group of choline.

Genes annotated directly (1):
- LPCAT3 (lysophosphatidylcholine acyltransferase 3): involved in, IBA

Genes annotated directly: involved in, IEA (8):
CEPT1 CHKA CHPT1 GPAT4 LCAT PCYT1A PCYT1B PEMT

Further genes annotated to more specific terms (1):
- CHKB (choline kinase beta)

Identifier: GO:0006656
Synonyms: phosphatidylcholine anabolism; phosphatidylcholine biosynthesis; phosphatidylcholine formation; phosphatidylcholine synthesis
Parent terms: is a phosphatidylcholine metabolic process; is a glycerophospholipid biosynthetic process
Child terms with annotated genes: CDP-choline pathway (4)
